Gene list: Glycogen storage disease due to muscle glycogen phosphorylase deficiency ORPHA:368
Species: Homo sapiens
Database: Enrichr library Orphanet Augmented 2021
Set type: genes associated with a disease
Resource: http://www.orphadata.org/

Genes (101):
ABRA, ACAP1, ACTN3, AMY2B, APOBEC2, ART3, ASB10, ATP1A2, AVIL, C10orf71, C22orf39, CACNA1S, CAPN3, CARNS1, CASQ1, CBX7, CCDC141, CDH23, CKM, CMTM5, COLQ, COQ8A, COX6A2, CRY2, CSRP3,
DGLUCY, DHRS7C, ERMN, EZH1, FAM78A, FBXO40, FITM1, HBA2, HHATL, HRH2, KBTBD12, KBTBD13, KCNA5, KCNT1, KLHL34, KLHL40, KY, LDB3, LMOD2, LMOD3, MROH5, MSS51, MUSTN1, MYBPC2, MYBPC3,
MYH7, MYH7B, MYL3, MYOM1, MYOM2, NEB, NHSL2, OBSCN, P2RY14, PDE1B, PGAM2, PHKG1, PLIN5, PLXDC1, POPDC2, PPM1K, PPP1R12B, PPP1R3A, PYGM, RASA4, RASGRP2, RASGRP4, RCSD1, RIPOR2, RPL7P3,
RYR1, SCN4A, SEMA4D, SH2D3C, SLC24A4, SLC25A34, SLC36A2, SMTNL1, SMYD1, SPOCK2, SPTB, SRL, SSH2, SYNPO2L, TCAP, TNNT3, TNRC6C, TRDN, TRIM72, TSPOAP1, TTN, UBAP1L, UNC45B, YPEL1, ZNF154,
ZNF333
